MAGMA Drugs and Diseases
Organism: Homo sapiens
Source: Enrichr
Each entry lists genes mapped to variants associated with a trait.

TG, CYP11A1, TFF3, CYP1B1, GGT1, CYP19A1, GNRH1 (Cushings Syndrome)
CYP2C9, THRB, THRA, HIF1A, NFE2L2 (Refetoff Syndrome)
RXRA, RXRB, RARG, RARB, USP1, RARA, RXRG (Acne Vulgaris AV)
CHRM3, CHRM4, CHRM1, CHRM2, CHRM5 (Acute Abdominal Visceral Spasm)
TOP2B, CSF2, TOP2A, SMN1, TOP1 (Acute Myeloid Leukemia AML)
CYP2B6, CYP11A1, CYP11B1, ATM, RORC, ESR1, NFE2L2, KCNH2 (Adrenal Cortical Carcinoma)
ESRRA, ANXA1, NR3C1, NFE2L2, SERPINA6 (Anterior Uveitis)
ABCB1, IL6, GSR, TOP2A, RCE1 (Anthrax)
GMNN, TUBB, CYP1A2, TUBA1A, TUBB4B (Ascariasis)
DUSP1, GLP1R, COL22A1, ADRB2, CLOCK, CRHR2 (Asthma)
KDM4A, IDH1, VDR, ATXN2, GMNN, EHMT2, NOD2, ABCG2 (Bile Stimulation)
CHRM3, CHRM4, CHRM1, CHRM2, CHRM5 (Bronchitis)
TOP2B, ABCB1, MAPK8, DPYS, TOP2A, CP (Cardiomyopathy)
ACHE, CHRM3, CHRNA2, CHRM4, ACE, CHRM1, CHRM2, CHRM5 (Chest Congestion)
PNP, SLC15A1, IL10, RECQL, DNTT, ABL1 (Chicken Pox)
ALDH1A1, HMGB1, CYP3A4, CYP2C19, CD55 (Cholera)
CHRM3, CHRM4, CHRM1, CHRM2, CHRM5 (Chronic Obstructive Pulmonary Disease COPD)
KDM4A, POLB, POLK, AHR, POLH (Chronic Venous Insufficiency CVI)
AR, ANXA1, PLA2G1B, NR3C1, NFE2L2 (Contact Dermatitis)
ATAD5, THPO, CYP3A4, SLC29A1, NFE2L2 (Coronary Heart Disease)
TRPM2, NR1I2, NPY2R, TRPV5, NPY1R (Cutaneous Candidiasis)
PDGFRB, FLT1, PDGFRA, FLT3, KDR (Cutaneous Mast Cell Tumors)
GMNN, ATAD5, TUBB, CYP1A2, TUBA1A, TUBB4B, HSPB1, CYP2J2 (Cystic Hydatid Disease)
ABCB1, VKORC1, GGCX, CYP4F2, CALU, APOE (Deep Vein Thrombosis DVT)
MTNR1B, ABCB1, MTNR1A, HTR2C, HTR2A, HTR2B (Depression)
PDE1A, PDE4D, PDE4C, PDE4B, PDE4A, PDE7A (Dermatitis)
CYP2C9, HRH1, CYP2D6, CYP1A2, CYP3A4, CYP3A5, CYP2C19, KCNH2 (Dermatosis)
MGAM, AMY2A, SI, LPL, MGA, GAA, SLC2A4 (Diabetes Mellitus)
IKBKB, JUN, CCND1, TXNRD1, AKT1, MAPK3, MAPK1 (Diarrhea)
ACHE, CHRM3, CHRNA2, CHRM4, ACE, CHRM1, CHRM2, CHRM5 (Drowsiness)
KCNA1, PLA2G2A, HEXB, PPY, NR3C1 (Eczema)
CHRM3, CHRM4, CHRM1, CHRM2, CHRM5 (Emphysema)
PTGFR, PTGER1, TBXA2R, PTGER3, PTGDR (Endometriosis)
CA12, CA2, CA1, CA4, CA7 (Epilepsy)
FABP4, FFAR1, F12, FFAR4, PLD2 (Esophageal Varices)
ACHE, CHRM3, CHRNA2, CHRM4, ACE, CHRM1, CHRM2, CHRM5 (Fatigue)
ABCB1, ATAD5, CYP2D6, DRD2, DRD3, KCNH2 (Fescue Toxicosis)
HTR1A, SLC6A2, MDGA2, SLC6A4, ADRA2A (Fibromyalgia)
AR, RXRA, GABBR2, GABBR1, PPARD (Gastrointestinal Parasites)
IDH1, GMNN, TUBB, GLP1R, CYP1A2 (Gastrointestinal Roundworms)
